Organism: Homo sapiens
Source: miEAA, GO Annotations indirect mature

microRNAs (401):
hsa-let-7a-5p, hsa-let-7b-5p, hsa-let-7c-5p, hsa-let-7d-5p, hsa-let-7e-5p, hsa-let-7f-5p, hsa-let-7g-5p, hsa-let-7i-5p, hsa-miR-1-3p, hsa-miR-101-3p, hsa-miR-106a-3p, hsa-miR-106a-5p, hsa-miR-106b-5p, hsa-miR-1199-5p, hsa-miR-1207-5p, hsa-miR-1208, hsa-miR-122-5p, hsa-miR-1228-3p, hsa-miR-1233-5p, hsa-miR-124-3p, hsa-miR-1247-3p, hsa-miR-125a-5p, hsa-miR-125b-5p, hsa-miR-1260b, hsa-miR-1264,
hsa-miR-1265, hsa-miR-1271-5p, hsa-miR-1273h-5p, hsa-miR-1279, hsa-miR-128-3p, hsa-miR-1281, hsa-miR-1285-3p, hsa-miR-1295b-3p, hsa-miR-1304-3p, hsa-miR-130a-3p, hsa-miR-130b-3p, hsa-miR-1323, hsa-miR-133a-3p, hsa-miR-133b, hsa-miR-136-5p, hsa-miR-138-2-3p, hsa-miR-139-3p, hsa-miR-139-5p, hsa-miR-141-3p, hsa-miR-144-3p, hsa-miR-1468-3p, hsa-miR-1469, hsa-miR-146a-5p, hsa-miR-1470, hsa-miR-148a-3p,
hsa-miR-148a-5p, hsa-miR-148b-3p, hsa-miR-148b-5p, hsa-miR-149-3p, hsa-miR-151a-3p, hsa-miR-153-3p, hsa-miR-155-5p, hsa-miR-15a-5p, hsa-miR-15b-5p, hsa-miR-16-5p, hsa-miR-17-5p, hsa-miR-181a-5p, hsa-miR-181b-5p, hsa-miR-181c-3p, hsa-miR-181c-5p, hsa-miR-181d-5p, hsa-miR-182-5p, hsa-miR-185-3p, hsa-miR-185-5p, hsa-miR-186-5p, hsa-miR-1909-3p, hsa-miR-192-5p, hsa-miR-193a-3p, hsa-miR-193b-3p, hsa-miR-195-3p,
hsa-miR-195-5p, hsa-miR-196a-5p, hsa-miR-196b-5p, hsa-miR-1976, hsa-miR-19a-3p, hsa-miR-19b-3p, hsa-miR-200a-3p, hsa-miR-203a-3p, hsa-miR-204-5p, hsa-miR-20a-5p, hsa-miR-20b-5p, hsa-miR-211-3p, hsa-miR-211-5p, hsa-miR-2115-5p, hsa-miR-214-3p, hsa-miR-215-5p, hsa-miR-218-5p, hsa-miR-22-5p, hsa-miR-221-3p, hsa-miR-2276-5p, hsa-miR-24-3p, hsa-miR-25-3p, hsa-miR-26a-5p, hsa-miR-26b-5p, hsa-miR-27a-3p,
hsa-miR-27b-3p, hsa-miR-296-3p, hsa-miR-298, hsa-miR-29a-3p, hsa-miR-29b-3p, hsa-miR-29c-3p, hsa-miR-301a-3p, hsa-miR-301b-3p, hsa-miR-302a-3p, hsa-miR-302b-3p, hsa-miR-302c-3p, hsa-miR-302d-3p, hsa-miR-302e, hsa-miR-30a-5p, hsa-miR-30b-3p, hsa-miR-30c-1-3p, hsa-miR-30c-2-3p, hsa-miR-30c-5p, hsa-miR-30d-5p, hsa-miR-3122, hsa-miR-3127-5p, hsa-miR-3133, hsa-miR-3134, hsa-miR-3136-5p, hsa-miR-3150a-5p,
hsa-miR-3150b-3p, hsa-miR-3150b-5p, hsa-miR-3153, hsa-miR-3156-3p, hsa-miR-3157-5p, hsa-miR-3183, hsa-miR-3184-3p, hsa-miR-3186-5p, hsa-miR-3187-5p, hsa-miR-32-5p, hsa-miR-320a-3p, hsa-miR-320b, hsa-miR-320c, hsa-miR-320d, hsa-miR-323a-5p, hsa-miR-329-3p, hsa-miR-335-5p, hsa-miR-339-3p, hsa-miR-342-3p, hsa-miR-34a-5p, hsa-miR-34c-5p, hsa-miR-3617-5p, hsa-miR-3619-5p, hsa-miR-362-3p, hsa-miR-363-3p,
hsa-miR-3646, hsa-miR-365a-3p, hsa-miR-3662, hsa-miR-3666, hsa-miR-367-3p, hsa-miR-3679-3p, hsa-miR-3689a-3p, hsa-miR-3689b-3p, hsa-miR-3689c, hsa-miR-372-3p, hsa-miR-373-3p, hsa-miR-374c-5p, hsa-miR-375-3p, hsa-miR-383-3p, hsa-miR-3913-5p, hsa-miR-3921, hsa-miR-3938, hsa-miR-3973, hsa-miR-3977, hsa-miR-423-3p, hsa-miR-4257, hsa-miR-4262, hsa-miR-4269, hsa-miR-4270, hsa-miR-4277,
hsa-miR-4279, hsa-miR-4287, hsa-miR-4291, hsa-miR-4293, hsa-miR-4295, hsa-miR-4301, hsa-miR-4303, hsa-miR-4306, hsa-miR-4311, hsa-miR-4429, hsa-miR-4437, hsa-miR-4439, hsa-miR-4441, hsa-miR-4452, hsa-miR-4458, hsa-miR-4469, hsa-miR-4482-3p, hsa-miR-4485-5p, hsa-miR-449a, hsa-miR-449b-5p, hsa-miR-4500, hsa-miR-450a-1-3p, hsa-miR-4513, hsa-miR-4514, hsa-miR-4534,
hsa-miR-454-3p, hsa-miR-4644, hsa-miR-4653-5p, hsa-miR-4667-3p, hsa-miR-4685-3p, hsa-miR-4690-3p, hsa-miR-4691-5p, hsa-miR-4692, hsa-miR-4695-3p, hsa-miR-4722-3p, hsa-miR-4723-3p, hsa-miR-4728-5p, hsa-miR-4731-5p, hsa-miR-4735-5p, hsa-miR-4736, hsa-miR-4738-3p, hsa-miR-4742-5p, hsa-miR-4755-5p, hsa-miR-4763-3p, hsa-miR-4764-3p, hsa-miR-4773, hsa-miR-4775, hsa-miR-4784, hsa-miR-4789-3p, hsa-miR-4793-3p,
hsa-miR-4795-5p, hsa-miR-483-3p, hsa-miR-484, hsa-miR-495-3p, hsa-miR-498-5p, hsa-miR-5000-5p, hsa-miR-5002-5p, hsa-miR-5006-3p, hsa-miR-5009-3p, hsa-miR-503-5p, hsa-miR-504-5p, hsa-miR-505-3p, hsa-miR-508-5p, hsa-miR-5088-5p, hsa-miR-5089-5p, hsa-miR-512-3p, hsa-miR-512-5p, hsa-miR-513a-5p, hsa-miR-515-5p, hsa-miR-516a-5p, hsa-miR-5189-5p, hsa-miR-518a-5p, hsa-miR-5192, hsa-miR-5193, hsa-miR-519a-3p,
hsa-miR-519b-3p, hsa-miR-519c-3p, hsa-miR-519d-3p, hsa-miR-519e-5p, hsa-miR-520a-3p, hsa-miR-520b-3p, hsa-miR-520c-3p, hsa-miR-520d-3p, hsa-miR-520e-3p, hsa-miR-520g-3p, hsa-miR-520h, hsa-miR-526b-3p, hsa-miR-532-3p, hsa-miR-542-3p, hsa-miR-545-5p, hsa-miR-548aa, hsa-miR-548aj-5p, hsa-miR-548ap-3p, hsa-miR-548au-3p, hsa-miR-548av-3p, hsa-miR-548aw, hsa-miR-548f-5p, hsa-miR-548g-5p, hsa-miR-548l, hsa-miR-548o-3p,
hsa-miR-548t-3p, hsa-miR-548x-5p, hsa-miR-549a-3p, hsa-miR-552-5p, hsa-miR-555, hsa-miR-5580-3p, hsa-miR-5581-3p, hsa-miR-5589-3p, hsa-miR-5589-5p, hsa-miR-564, hsa-miR-5682, hsa-miR-5685, hsa-miR-5688, hsa-miR-5693, hsa-miR-579-3p, hsa-miR-582-5p, hsa-miR-584-3p, hsa-miR-585-5p, hsa-miR-589-3p, hsa-miR-590-3p, hsa-miR-593-5p, hsa-miR-596, hsa-miR-610, hsa-miR-612, hsa-miR-6132,
hsa-miR-6134, hsa-miR-615-3p, hsa-miR-616-3p, hsa-miR-618, hsa-miR-619-5p, hsa-miR-623, hsa-miR-629-5p, hsa-miR-633, hsa-miR-641, hsa-miR-6504-3p, hsa-miR-6506-5p, hsa-miR-6508-5p, hsa-miR-6512-3p, hsa-miR-6513-5p, hsa-miR-655-3p, hsa-miR-660-3p, hsa-miR-661, hsa-miR-664b-3p, hsa-miR-6715b-5p, hsa-miR-6720-5p, hsa-miR-6722-3p, hsa-miR-6727-3p, hsa-miR-6733-5p, hsa-miR-6736-3p, hsa-miR-6739-5p,
hsa-miR-6747-3p, hsa-miR-6749-3p, hsa-miR-6751-3p, hsa-miR-6754-5p, hsa-miR-6757-5p, hsa-miR-6758-3p, hsa-miR-6760-3p, hsa-miR-6769b-3p, hsa-miR-6771-3p, hsa-miR-6778-3p, hsa-miR-6778-5p, hsa-miR-6779-5p, hsa-miR-6780a-5p, hsa-miR-6783-5p, hsa-miR-6785-5p, hsa-miR-6787-3p, hsa-miR-6788-5p, hsa-miR-6791-3p, hsa-miR-6792-3p, hsa-miR-6795-3p, hsa-miR-6799-5p, hsa-miR-6800-3p, hsa-miR-6819-3p, hsa-miR-6826-3p, hsa-miR-6829-3p,
hsa-miR-6836-3p, hsa-miR-6836-5p, hsa-miR-6849-3p, hsa-miR-6855-3p, hsa-miR-6856-3p, hsa-miR-6857-3p, hsa-miR-6860, hsa-miR-6867-3p, hsa-miR-6871-3p, hsa-miR-6872-3p, hsa-miR-6877-3p, hsa-miR-6883-5p, hsa-miR-6884-3p, hsa-miR-6885-3p, hsa-miR-6887-3p, hsa-miR-6888-5p, hsa-miR-7-5p, hsa-miR-7106-5p, hsa-miR-7113-3p, hsa-miR-7150, hsa-miR-7153-3p, hsa-miR-7158-3p, hsa-miR-7159-3p, hsa-miR-744-5p, hsa-miR-761,
hsa-miR-765, hsa-miR-766-3p, hsa-miR-767-5p, hsa-miR-7702, hsa-miR-7703, hsa-miR-7977, hsa-miR-8064, hsa-miR-8065, hsa-miR-8067, hsa-miR-8080, hsa-miR-8081, hsa-miR-8082, hsa-miR-876-3p, hsa-miR-877-5p, hsa-miR-887-5p, hsa-miR-891a-3p, hsa-miR-892b, hsa-miR-9-5p, hsa-miR-922, hsa-miR-92a-3p, hsa-miR-92b-3p, hsa-miR-93-5p, hsa-miR-939-3p, hsa-miR-96-5p, hsa-miR-98-5p,
hsa-miR-99b-5p

microRNA set: mitochondrial fusion (GO:0008053)
